# glial cell projection

Organism: Homo sapiens
Source: Harmonizome dataset GO Cellular Component Annotations 2023
Set type: cellular component
Association: gene-cellular component associations from curated gene annotations
Measurement: association by literature curation

A prolongation or process extending from a glial cell. (Gene Ontology, GO_0097386)

Genes (14):
- ABCA7 (ATP binding cassette subfamily A member 7)
- ATP1B2 (ATPase Na+/K+ transporting subunit beta 2)
- FMR1 (fragile X messenger ribonucleoprotein 1)
- FYN (FYN proto-oncogene, Src family tyrosine kinase)
- GRM2 (glutamate metabotropic receptor 2)
- GRM3 (glutamate metabotropic receptor 3)
- ITGB1 (integrin subunit beta 1)
- KCNJ10 (potassium inwardly rectifying channel subfamily J member 10)
- MAPT (microtubule associated protein tau)
- PINK1 (PTEN induced kinase 1)
- SIRT2 (sirtuin 2)
- SLC1A1 (solute carrier family 1 member 1)
- SLC1A2 (solute carrier family 1 member 2)
- SLC4A8 (solute carrier family 4 member 8)

Link: http://amigo.geneontology.org/amigo/term/GO:0097386
